# U11 snRNP

Organism: Rattus norvegicus
Source: Gene Ontology annotations
Aspect: cellular component
Evidence codes: IEA electronic annotation

A ribonucleoprotein complex that contains small nuclear RNA U11, a heptameric ring of Sm proteins, as well as several proteins that are unique to the U11 snRNP, most of which remain associated with the U11 snRNA both while the U11 snRNP is free or assembled into a series of spliceosomal complexes.

Genes annotated directly: part of, IEA (8):
- LOC120093427 (U11 spliceosomal RNA)
- LOC120094898 (U11 spliceosomal RNA)
- LOC120095432 (U11 spliceosomal RNA)
- LOC120097590 (U11 spliceosomal RNA)
- LOC120099466 (U11 spliceosomal RNA)
- LOC120102644 (U11 spliceosomal RNA)
- LOC120103286 (U11 spliceosomal RNA)
- Rnu11-3 (RNA, U11 small nuclear 3)

Identifier: GO:0005692
Synonyms: snRNP U11
Parent terms: is a spliceosomal snRNP complex
